Organism: Mus musculus
Source: Alliance of Genome Resources disease annotations
Evidence codes: IEA electronic annotation

Associated genes (2):
- Pabpn1l (poly(A)binding protein nuclear 1-like): implicated via orthology, IEA based on Pabp2 (Dme)
- Pabpn1 (poly(A) binding protein, nuclear 1): implicated via orthology, IEA based on PABPN1 (Hsa), Pabp2 (Dme)

Disease: oculopharyngeal muscular dystrophy
An autosomal dominant hereditary disease that presents in late in life and is characterized by DYSPHAGIA and progressive ptosis of the eyelids. Mutations in the gene for POLY(A)-BINDING PROTEIN II have been associated with oculopharyngeal muscular dystrophy.
Identifier: DOID:11719
Synonyms: oculopharyngeal dystrophy; oculopharyngeal muscular dystrophies; OPMD; progressive muscular dystrophy, oculopharyngeal type
Parent terms: is a myopathy of extraocular muscle; is a muscular dystrophy
